California encephalitis
Homo sapiens, Enrichr library Rare Diseases GeneRIF Gene Lists

Set type: genes associated with a disease
Resource: https://www.ncbi.nlm.nih.gov/gene/about-generif

Genes (18):
- CD1D (CD1d molecule)
- EFNB2 (ephrin B2)
- KIF3A (kinesin family member 3A)
- MAPT (microtubule associated protein tau)
- LGALS1 (galectin 1)
- MIR17HG (miR-17-92a-1 cluster host gene)
- IL32 (interleukin 32)
- TDP2 (tyrosyl-DNA phosphodiesterase 2)
- SPP1 (secreted phosphoprotein 1)
- CDK5 (cyclin dependent kinase 5)
- ABCB1 (ATP binding cassette subfamily B member 1)
- CD163 (CD163 molecule)
- GSK3B (glycogen synthase kinase 3 beta)
- CRP (C-reactive protein)
- NEK7 (NIMA related kinase 7)
- SST (somatostatin)
- CXCL12 (C-X-C motif chemokine ligand 12)
- IFNG (interferon gamma)
